# protein localization to Golgi membrane

Organism: Homo sapiens
Source: Harmonizome dataset GO Biological Process Annotations 2025
Set type: biological process
Association: gene-biological process associations from curated gene annotations
Measurement: association by literature curation

Genes (8):
- ARL5A (ARF like GTPase 5A)
- ARL5B (ARF like GTPase 5B)
- ARL5C (ARF like GTPase 5C)
- RAB41 (RAB41, member RAS oncogene family)
- RAB6A (RAB6A, member RAS oncogene family)
- RAB6B (RAB6B, member RAS oncogene family)
- RAB6C (RAB6C, member RAS oncogene family)
- RAB6D (RAB6D, member RAS oncogene family)

Link: http://amigo.geneontology.org/amigo/term/GO:1903292
